retinitis pigmentosa 56
Mus musculus, Rat Genome Database disease ontology annotations

A retinitis pigmentosa that has material basis in mutation in the IMPG2 gene on chromosome 3q12.3.

Identifier: DOID:0110371
Synonyms: RP56
Parent terms: is a autosomal recessive disease; is a retinitis pigmentosa
Evidence codes: IAGP association of genotype and phenotype; ISO sequence orthology

Genes annotated directly (1):
- Impg2 (interphotoreceptor matrix proteoglycan 2): IAGP from MouseDO; ISO from OMIM; ISO from ClinVar PMID:16199547
